# ceramide biosynthetic process

Organism: Danio rerio
Source: Gene Ontology annotations
Aspect: biological process
Evidence codes: IBA biological aspect of ancestor; IEA electronic annotation; IMP mutant phenotype; ISS sequence or structural similarity

The chemical reactions and pathways resulting in the formation of ceramides, any N-acylated sphingoid.

Genes annotated directly (6):
- asah2 (N-acylsphingosine amidohydrolase 2): involved in, ISS
- smpd1 (sphingomyelin phosphodiesterase 1): involved in, IBA; IEA
- smpd2a (sphingomyelin phosphodiesterase 2a): acts upstream of or within, IMP PMID:18678863 | involved in, IBA
- smpd4 (sphingomyelin phosphodiesterase 4): involved in, ISS; IBA
- smpd5 (sphingomyelin phosphodiesterase 5): involved in, ISS
- sptssb (serine palmitoyltransferase, small subunit B): acts upstream of or within, ISS | involved in, IBA

Genes annotated directly: involved in, IEA (5):
cers3a cers4a fa2h samd8a samd8b

Genes annotated directly: involved in, IBA (6):
- agk (acylglycerol kinase)
- smpd2b (sphingomyelin phosphodiesterase 2b)
- sptssa (serine palmitoyltransferase, small subunit A)
- tlcd3ba (TLC domain containing 3Ba)
- sgms2a (sphingomyelin synthase 2a)
- degs2 (delta 4-desaturase, sphingolipid 2)

Genes annotated directly: involved in, IEA; IBA (5):
cers1, cers2b, cers3b, cers4b, cers6

Further genes annotated to more specific terms (7):
- st3gal2 (ST3 beta-galactoside alpha-2,3-sialyltransferase 2)
- st6galnac5b (ST6 (alpha-N-acetyl-neuraminyl-2,3-beta-galactosyl-1,3)-N-acetylgalactosaminide alpha-2,6-sialyltransferase 5b)
- gal3st1b (galactose-3-O-sulfotransferase 1b)
- b4galnt1b (beta-1,4-N-acetyl-galactosaminyltransferase 1b)
- st3gal1l (ST3 beta-galactoside alpha-2,3-sialyltransferase 1, like)
- st6galnac5a (ST6 (alpha-N-acetyl-neuraminyl-2,3-beta-galactosyl-1,3)-N-acetylgalactosaminide alpha-2,6-sialyltransferase 5a)
- b4galt5 (beta-1,4-galactosyltransferase 5)

Identifier: GO:0046513
Synonyms: ceramide anabolism; ceramide biosynthesis; ceramide formation; ceramide synthesis
Parent terms: is a ceramide metabolic process; is a sphingolipid biosynthetic process
Child terms with annotated genes: ganglioside biosynthetic process (6); galactosylceramide biosynthetic process (1)
